Inward rectifier potassium channel Kir2.3 (KCNJ4)
Therapeutic Target Database, literature-reported target

Gene: KCNJ4
Synonyms: Potassium channel, inwardly rectifying subfamily J member 4; Inward rectifier potassium channel 4; Inward rectifier K(+) channel Kir2.3; IRK3; IRK-3; Hippocampal inward rectifier; HRK1; HIRK2; HIR
Class: Inward rectifier potassium channel
Function: Inward rectifier potassium channels are characterized by a greater tendency to allow potassium to flow into the cell rather than out of it. Their voltage dependence is regulated by the concentration of extracellular potassium; as external potassium is raised, the voltage range of the channel opening shifts to more positive voltages. The inward rectification is mainly due to the blockage of outward current by internal magnesium. Can be blocked by extracellular barium and cesium (By similarity).

Drugs by highest clinical status
Investigative: rose bengal (photoactivated) (inhibitor (gating inhibitor)); [14C]TEA (blocker (channel blocker))
